core mediator complex
Macaca mulatta, Gene Ontology annotations

A protein complex that interacts with the carboxy-terminal domain of the largest subunit of RNA polymerase II and plays an active role in transducing the signal from a transcription factor to the transcriptional machinery. The core mediator complex has a stimulatory effect on basal transcription, and contains most of the same subdomains as the larger form of mediator complex -- a head domain comprising proteins known in Saccharomyces as Srb2, -4, and -5, Med6, -8, and -11, and Rox3 proteins; a middle domain comprising Med1, -4, and -7, Nut1 and -2, Cse2, Rgr1, Soh1, and Srb7 proteins; and a tail consisting of Gal11p, Med2p, Pgd1p, and Sin4p -- but lacks the regulatory subcomplex comprising Ssn2, -3, and -8, and Srb8 proteins. Metazoan core mediator complexes have similar modular structures and include homologs of yeast Srb and Med proteins.

Identifier: GO:0070847
Synonyms: C mediator complex; S mediator complex
Parent terms: is a RNA polymerase II transcription regulator complex
Aspect: cellular component
Evidence codes: IBA biological aspect of ancestor; IEA electronic annotation

Genes annotated directly (3):
- MED17 (mediator complex subunit 17): part of, IBA
- MED6 (mediator complex subunit 6): part of, IEA; IBA
- MED9 (mediator complex subunit 9): part of, IEA; IBA

Genes annotated directly: part of, IBA; IEA (7):
- MED26 (mediator complex subunit 26)
- MED31 (mediator complex subunit 31)
- MED18 (mediator complex subunit 18)
- MED8 (mediator complex subunit 8)
- MED15 (mediator complex subunit 15)
- MED4 (mediator complex subunit 4)
- MED14 (mediator complex subunit 14)

Genes annotated directly: part of, IEA (11):
MED16, MED1, MED27, MED25, MED30, MED7, MED10, MED23, MED28, MED29, MED21
